Organism: Rattus norvegicus
Source: Rat Genome Database disease ontology annotations
Evidence codes: ISO sequence orthology

Genes annotated directly (1):
- Myc (MYC proto-oncogene, bHLH transcription factor): ISO PMID:19384955 | severity, ISO PMID:17409424

Disease: Sporadic Papillary Renal Cell Carcinoma
Identifier: DOID:9008013
Synonyms: Papillary renal carcinoma, malignant; Papillary renal cell carcinoma, bilateral; Papillary renal cell carcinoma, familial; Papillary renal cell carcinoma, multiple
Parent terms: is a papillary renal cell carcinoma
